# abnormal hindlimb bud morphology

Organism: Mus musculus
Source: Mouse Genome Informatics, Mammalian Phenotype annotations of single-gene genotypes

any structural anomaly of the limb bud that develops into a hindlimb (usually the leg or back limb in mammalian species)

Genes whose perturbation gives this phenotype (3):
- Gdf11 (growth differentiation factor 11): Gdf11<tm1Clf>/Gdf11<tm1Clf> PMID:12546816
- Sall4 (spalt like transcription factor 4): Sall4<Gt(XE027)Byg>/Sall4<+> PMID:16380715
- Ift140 (intraflagellar transport 140): Ift140<tm1b(KOMP)Wtsi>/Ift140<tm1b(KOMP)Wtsi> PMID:24009529

Further genes annotated to more specific terms (10):
Ccnf, Tbx4, Rbl2, Lx, Aldh1a2, T, Sirt1, Tmem132a, Tbx3, Mecom

Identifier: MP:0013167
Synonyms: abnormal hind limb bud morphology; abnormal posterior limb bud morphology
Parent terms: is a abnormal limb bud morphology
Child terms with annotated genes: absent hindlimb buds (5); small hindlimb buds (5)
